# TAP1 binding (GO:0046978)

Organism: Homo sapiens
Source: miEAA, GO Annotations indirect mature

microRNAs (48):
- hsa-miR-100-5p
- hsa-miR-1246
- hsa-miR-1248
- hsa-miR-129-5p
- hsa-miR-1290
- hsa-miR-1291
- hsa-miR-1292-3p
- hsa-miR-1298-5p
- hsa-miR-18a-3p
- hsa-miR-21-5p
- hsa-miR-30a-5p
- hsa-miR-31-5p
- hsa-miR-3152-5p
- hsa-miR-3167
- hsa-miR-324-3p
- hsa-miR-328-3p
- hsa-miR-338-3p
- hsa-miR-346
- hsa-miR-4297
- hsa-miR-4323
- hsa-miR-4327
- hsa-miR-4530
- hsa-miR-4537
- hsa-miR-4668-5p
- hsa-miR-4685-5p
- hsa-miR-4690-3p
- hsa-miR-4740-3p
- hsa-miR-4774-3p
- hsa-miR-4778-3p
- hsa-miR-515-5p
- hsa-miR-519d-5p
- hsa-miR-519e-5p
- hsa-miR-5581-5p
- hsa-miR-5586-5p
- hsa-miR-561-3p
- hsa-miR-5685
- hsa-miR-5690
- hsa-miR-597-3p
- hsa-miR-646
- hsa-miR-6499-3p
- hsa-miR-6775-3p
- hsa-miR-6837-5p
- hsa-miR-6840-3p
- hsa-miR-6851-3p
- hsa-miR-7-5p
- hsa-miR-744-5p
- hsa-miR-876-5p
- hsa-miR-93-5p
